Organism: Homo sapiens
Source: Human Phenotype Ontology gene annotations

Genes with this phenotype in their diseases (6):
- CAD (carbamoyl-phosphate synthetase 2, aspartate transcarbamylase, and dihydroorotase): developmental and epileptic encephalopathy, 50 (OMIM:616457, 1/1)
- COG2 (component of oligomeric golgi complex 2): congenital disorder of glycosylation, type IIq (OMIM:617395, 1/1)
- SLC35A2 (solute carrier family 35 member A2): SLC35A2-CDG (ORPHA:356961, frequent)
- STT3A (STT3 oligosaccharyltransferase complex catalytic subunit A): STT3A-congenital disorder of glycosylation (OMIM:615596, 2/2); STT3A-CDG (ORPHA:370921, obligate)
- STT3B (STT3 oligosaccharyltransferase complex catalytic subunit B): STT3B-congenital disorder of glycosylation (OMIM:615597, 1/1); STT3B-CDG (ORPHA:370924, obligate)
- VMA22 (vacuolar ATPase assembly factor VMA22): CCDC115-CDG (OMIM:616828, 5/5)

Further genes annotated to more specific terms (46):
- ALG2 (ALG2 alpha-1,3/1,6-mannosyltransferase)
- ALG3 (ALG3 alpha-1,3- mannosyltransferase)
- ATP6V1E1 (ATPase H+ transporting V1 subunit E1)
- MAN1B1 (mannosidase alpha class 1B member 1)
- COG7 (component of oligomeric golgi complex 7)
- SLC39A8 (solute carrier family 39 member 8)
- GALNT2 (polypeptide N-acetylgalactosaminyltransferase 2)
- COG8 (component of oligomeric golgi complex 8)
- DPM3 (dolichyl-phosphate mannosyltransferase subunit 3, regulatory)
- DHRSX (dehydrogenase/reductase X-linked)
- COG1 (component of oligomeric golgi complex 1)
- SRD5A3 (steroid 5 alpha-reductase 3)
- MGAT2 (alpha-1,6-mannosyl-glycoprotein 2-beta-N-acetylglucosaminyltransferase)
- GET4 (guided entry of tail-anchored proteins factor 4)
- DDOST (dolichyl-diphosphooligosaccharide--protein glycosyltransferase non-catalytic subunit)
- ATP6V0A2 (ATPase H+ transporting V0 subunit a2)
- VMA12 (vacuolar ATPase assembly factor VMA12)
- COG3 (component of oligomeric golgi complex 3)
- RFT1 (RFT1 glycolipid translocator homolog)
- ATP6V1A (ATPase H+ transporting V1 subunit A)
- ALG9 (ALG9 alpha-1,2-mannosyltransferase)
- ALG6 (ALG6 alpha-1,3-glucosyltransferase)
- ALG12 (ALG12 alpha-1,6-mannosyltransferase)
- DOLK (dolichol kinase)
- DPM2 (dolichyl-phosphate mannosyltransferase subunit 2, regulatory)
- SLC37A4 (solute carrier family 37 member 4)
- MPDU1 (mannose-P-dolichol utilization defect 1)
- B4GALT1 (beta-1,4-galactosyltransferase 1)
- CAMLG (calcium modulating ligand)
- PGM1 (phosphoglucomutase 1)
- MPI (mannose phosphate isomerase)
- COG5 (component of oligomeric golgi complex 5)
- ATP6AP1 (ATPase H+ transporting accessory protein 1)
- ALG1 (ALG1 chitobiosyldiphosphodolichol beta-mannosyltransferase)
- EDEM3 (ER degradation enhancing alpha-mannosidase like protein 3)
- COG4 (component of oligomeric golgi complex 4)
- ALG11 (ALG11 alpha-1,2-mannosyltransferase)
- DPAGT1 (dolichyl-phosphate N-acetylglucosaminephosphotransferase 1)
- PMM2 (phosphomannomutase 2)
- ALG13 (ALG13 UDP-N-acetylglucosaminyltransferase subunit)
- MAGT1 (magnesium transporter 1)
- ALG8 (ALG8 alpha-1,3-glucosyltransferase)
- COG6 (component of oligomeric golgi complex 6)
- SSR4 (signal sequence receptor subunit 4)
- ATP6AP2 (ATPase H+ transporting accessory protein 2)
- DPM1 (dolichyl-phosphate mannosyltransferase subunit 1, catalytic)

Phenotype: Abnormal glycosylation
An anomaly of a glycosylation process, i.e., a process involved in the covalent attachment of a glycosyl residue to a substrate molecule.
Identifier: HP:0012345
Parent terms: is a Abnormal metabolism
Child terms with annotated genes: Abnormal protein glycosylation (47)
